Gene list: MP_ABNORMAL_FETAL_ATRIOVENTRICULAR_CANAL_SEPTATION
Species: Mus musculus
Database: MSigDB 2026.2.Mm, Mammalian Phenotype Ontology
Description: anomaly in the process by which the dorsal and ventral endocardial cushions develop in the walls of the common atrioventricular canal, grow toward each other and fuse, dividing the common atrioventricular canal into right and left atrioventricular canals and the atrioventricular septum
Exact source: MP:0010599

Members (9):
Ccn1, Myh10, Nrg1, Pitx2, Pkd1, Rbm24, Rxra, Tgfb2, Tll1
